Organism: Homo sapiens
Source: Harmonizome dataset CTD Gene-Chemical Interactions
Set type: chemical
Association: gene-chemical associations by manual literature curation
Measurement: association by literature curation

Genes (25):
- ADAM10 (ADAM metallopeptidase domain 10)
- ADAM17 (ADAM metallopeptidase domain 17)
- CASR (calcium sensing receptor)
- CCL2 (C-C motif chemokine ligand 2)
- CDKN1B (cyclin dependent kinase inhibitor 1B)
- CDKN2A (cyclin dependent kinase inhibitor 2A)
- CEBPA (CCAAT enhancer binding protein alpha)
- F11 (coagulation factor XI)
- F9 (coagulation factor IX)
- GNRH1 (gonadotropin releasing hormone 1)
- ITIH1 (inter-alpha-trypsin inhibitor heavy chain 1)
- ITIH2 (inter-alpha-trypsin inhibitor heavy chain 2)
- KLK8 (kallikrein related peptidase 8)
- MMP2 (matrix metallopeptidase 2)
- MMP9 (matrix metallopeptidase 9)
- MYC (MYC proto-oncogene, bHLH transcription factor)
- NOS1 (nitric oxide synthase 1)
- PON1 (paraoxonase 1)
- PPID (peptidylprolyl isomerase D)
- S100A13 (S100 calcium binding protein A13)
- S100A8 (S100 calcium binding protein A8)
- S100A9 (S100 calcium binding protein A9)
- TNFAIP6 (TNF alpha induced protein 6)
- TRPV1 (transient receptor potential cation channel subfamily V member 1)
- UQCRFS1 (ubiquinol-cytochrome c reductase, Rieske iron-sulfur polypeptide 1)

Set: Calcium Chloride
A calcium salt that has formula CaCl2. (Chemical Entities of Biological Interest Ontology, CHEBI_3312)
Link: http://ctdbase.org/detail.go?type=chem&acc=D002122
